Organism: Bos taurus
Source: Gene Ontology annotations
Aspect: cellular component
Evidence codes: IEA electronic annotation

Genes annotated directly (1):
- TASOR (transcription activation suppressor): part of, IEA

GO term: HUSH complex
A protein complex that mediates transcriptional silencing of mobile genetic elements, such as retroviruses and transposable elements. In human, it is composed of TASOR, PPHLN1 and MPHOSPH8.
Identifier: GO:0140283
Parent terms: is a chromatin silencing complex
